Renal Absorption (GO:0070293)
Homo sapiens, Enrichr library GO Biological Process 2026

Set type: genes annotated to a Gene Ontology biological process
Resource: http://www.geneontology.org/

Genes (27):
- AKR1C3 (aldo-keto reductase family 1 member C3)
- AMN (amnion associated transmembrane protein)
- AVP (arginine vasopressin)
- AVPR2 (arginine vasopressin receptor 2)
- CLCNKA (chloride voltage-gated channel Ka)
- CLCNKB (chloride voltage-gated channel Kb)
- CLDN19 (claudin 19)
- CLDN4 (claudin 4)
- GSN (gelsolin)
- HAS2 (hyaluronan synthase 2)
- HBB (hemoglobin subunit beta)
- HNF1A (HNF1 homeobox A)
- HYAL2 (hyaluronidase 2)
- KCNQ1 (potassium voltage-gated channel subfamily Q member 1)
- KLHL3 (kelch like family member 3)
- MAGED2 (MAGE family member D2)
- NHERF1 (NHERF family PDZ scaffold protein 1)
- OXSR1 (oxidative stress responsive kinase 1)
- SGK1 (serum/glucocorticoid regulated kinase 1)
- SLC12A3 (solute carrier family 12 member 3)
- SLC15A2 (solute carrier family 15 member 2)
- SLC5A1 (solute carrier family 5 member 1)
- SLC5A2 (solute carrier family 5 member 2)
- SLC5A4 (solute carrier family 5 member 4)
- STK39 (serine/threonine kinase 39)
- WNK3 (WNK lysine deficient protein kinase 3)
- WNK4 (WNK lysine deficient protein kinase 4)
